Organism: Danio rerio
Source: Alliance of Genome Resources disease annotations
Evidence codes: IEA electronic annotation

Associated genes (30):
- mhc1zfa (major histocompatibility complex class I ZFA): implicated via orthology, IEA based on HFE (Hsa)
- gata1b (GATA binding protein 1b): marker via orthology, IEA based on GATA1 (Hsa) | implicated via orthology, IEA based on Gata1 (Mmu)
- cdc42l (cell division cycle 42, like): implicated via orthology, IEA based on Cdc42 (Dme)
- ncor2 (nuclear receptor corepressor 2): implicated via orthology, IEA based on Ncor2 (Mmu)
- mhc1zca (major histocompatibility complex class I ZCA): implicated via orthology, IEA based on HFE (Hsa)
- sh2b3 (SH2B adaptor protein 3): implicated via orthology, IEA based on SH2B3 (Hsa)
- jak2b (Janus kinase 2b): implicated via orthology, IEA based on JAK2 (Hsa), Jak2 (Mmu)
- calr (calreticulin): implicated via orthology, IEA based on CALR (Hsa), Calr (Mmu)
- mhc1uba (major histocompatibility complex class I UBA): implicated via orthology, IEA based on HFE (Hsa)
- mhc1zja (major histocompatibility complex class I ZJA): implicated via orthology, IEA based on HFE (Hsa)
- calr3a (calreticulin 3a): implicated via orthology, IEA based on CALR (Hsa), Calr (Mmu)
- tp53 (tumor protein p53): marker via orthology, IEA based on TP53 (Hsa)
- gata1a (GATA binding protein 1a): marker via orthology, IEA based on GATA1 (Hsa) | implicated via orthology, IEA based on Gata1 (Mmu)
- ercc1 (ERCC excision repair 1, endonuclease non-catalytic subunit): marker via orthology, IEA based on ERCC1 (Hsa)
- mpl (MPL proto-oncogene, thrombopoietin receptor): implicated via orthology, IEA based on MPL (Hsa), Mpl (Rno)
- mhc1uma (major histocompatibility complex class I UMA): implicated via orthology, IEA based on HFE (Hsa)
- kmt2a (lysine methyltransferase 2A): implicated via orthology, IEA based on KMT2A (Hsa)
- asxl1 (ASXL transcriptional regulator 1): implicated via orthology, IEA based on ASXL1 (Hsa)
- myb (MYB proto-oncogene, transcription factor): implicated via orthology, IEA based on Myb (Mmu)
- tgfb1a (transforming growth factor, beta 1a): marker via orthology, IEA based on TGFB1 (Hsa)
- mhc1zba (major histocompatibility complex class I ZBA): implicated via orthology, IEA based on HFE (Hsa)
- cdc42 (cell division cycle 42): implicated via orthology, IEA based on Cdc42 (Dme)
- setbp1 (SET binding protein 1): implicated via orthology, IEA based on SETBP1 (Hsa)
- ercc2 (ERCC excision repair 2, TFIIH core complex helicase subunit): implicated via orthology, IEA based on ERCC2 (Hsa)
- mhc1zda (major histocompatibility complex class I ZDA): implicated via orthology, IEA based on HFE (Hsa)
- flt3 (fms related receptor tyrosine kinase 3): marker via orthology, IEA based on FLT3 (Hsa)
- ezh2 (enhancer of zeste 2 polycomb repressive complex 2 subunit): implicated via orthology, IEA based on EZH2 (Hsa)
- jak2a (Janus kinase 2a): implicated via orthology, IEA based on JAK2 (Hsa), Jak2 (Mmu)
- mhc1zea (major histocompatibility complex class I ZEA): implicated via orthology, IEA based on HFE (Hsa)
- tgfb1b (transforming growth factor, beta 1b): marker via orthology, IEA based on TGFB1 (Hsa)

Disease: myelofibrosis
A myeloid neoplasm that is located in the bone marrow which results in bone marrow being replaced by fibrous (scar) tissue.
Identifier: DOID:4971
Synonyms: Agnogenic Myeloid Metaplasia; agnogenic myeloid metaplasias; aleukemic myelosis; bone marrow fibroses; Bone Marrow Fibrosis; Chronic Idiopathic Myelofibrosis
Parent terms: is a myeloid neoplasm
